TG(14:0/22:6(4Z,7Z,10Z,13Z,16Z,19Z)/22:6(4Z,7Z,10Z,13Z,16Z,19Z))
Homo sapiens, Harmonizome dataset HMDB Metabolites of Enzymes

Link: http://www.hmdb.ca/metabolites/HMDB42929
Set type: metabolite
Association: protein-metabolite associations by manual literature curation
Measurement: association by literature curation

Genes (34):
APOA1 APOA4 APOA5 APOB APOC3 APOE CD36 CEL CES1 CETP CPT1A CPT1B CPT2 DGAT1 DGAT2 LIPA LIPC LIPE LIPF LIPG LPL MGLL MOGAT1 MOGAT2 MOGAT3
MTTP P4HB PLB1 PNLIP PNLIPRP1 PNLIPRP2 PNPLA3 PNPLA4 SLC27A1
